microRNA set: SAM complex (GO:0001401)
Species: Homo sapiens
Database: miEAA, GO Annotations indirect mature

microRNAs (239):
hsa-miR-324-5p, hsa-let-7a-5p, hsa-miR-6730-3p, hsa-miR-3977, hsa-miR-4266, hsa-miR-19b-3p, hsa-miR-181d-5p, hsa-miR-4537, hsa-miR-4318, hsa-miR-4418, hsa-miR-302b-5p, hsa-miR-377-5p, hsa-miR-4755-5p, hsa-miR-4768-3p, hsa-miR-181c-5p, hsa-miR-873-3p, hsa-miR-4695-5p, hsa-miR-4434, hsa-miR-4709-3p, hsa-miR-211-5p, hsa-miR-1227-3p, hsa-miR-6779-5p, hsa-miR-30c-2-3p, hsa-miR-5584-3p, hsa-miR-383-3p,
hsa-miR-1262, hsa-miR-4277, hsa-miR-8485, hsa-miR-4722-5p, hsa-let-7g-5p, hsa-miR-665, hsa-miR-365a-3p, hsa-miR-339-5p, hsa-miR-3929, hsa-miR-423-3p, hsa-miR-204-5p, hsa-miR-671-5p, hsa-miR-556-5p, hsa-let-7b-5p, hsa-miR-6086, hsa-miR-34a-5p, hsa-miR-1273h-5p, hsa-miR-4536-5p, hsa-miR-4723-3p, hsa-miR-6507-5p, hsa-miR-5196-5p, hsa-miR-6765-3p, hsa-miR-3174, hsa-miR-4458, hsa-let-7f-5p,
hsa-let-7d-5p, hsa-miR-196a-3p, hsa-miR-6780a-5p, hsa-miR-1827, hsa-miR-891b, hsa-miR-3187-5p, hsa-miR-323a-5p, hsa-miR-3938, hsa-miR-3973, hsa-miR-652-3p, hsa-miR-4517, hsa-miR-4746-3p, hsa-miR-520h, hsa-miR-888-3p, hsa-miR-6134, hsa-miR-509-3-5p, hsa-miR-6741-5p, hsa-miR-675-5p, hsa-miR-136-5p, hsa-miR-4662a-5p, hsa-miR-1277-5p, hsa-miR-615-3p, hsa-miR-191-3p, hsa-miR-10a-5p, hsa-miR-6513-5p,
hsa-miR-4451, hsa-miR-5006-3p, hsa-miR-4466, hsa-miR-6512-3p, hsa-miR-324-3p, hsa-miR-4760-5p, hsa-miR-8066, hsa-miR-6799-5p, hsa-miR-7-5p, hsa-miR-181a-5p, hsa-miR-520g-3p, hsa-miR-3689c, hsa-miR-2115-5p, hsa-miR-7977, hsa-miR-509-5p, hsa-miR-584-3p, hsa-miR-519e-5p, hsa-miR-5589-5p, hsa-miR-4786-3p, hsa-miR-4252, hsa-miR-6858-3p, hsa-miR-548ax, hsa-miR-5787, hsa-miR-6736-5p, hsa-miR-3613-5p,
hsa-miR-940, hsa-miR-26b-5p, hsa-miR-24-3p, hsa-miR-6782-3p, hsa-miR-5690, hsa-miR-4516, hsa-miR-3620-3p, hsa-miR-3924, hsa-miR-6742-3p, hsa-miR-30a-5p, hsa-miR-548ao-5p, hsa-miR-551b-5p, hsa-let-7i-5p, hsa-miR-17-5p, hsa-miR-6860, hsa-miR-6808-5p, hsa-let-7e-5p, hsa-miR-218-5p, hsa-miR-6892-3p, hsa-miR-3622b-3p, hsa-miR-6746-5p, hsa-miR-320a-3p, hsa-miR-6073, hsa-miR-921, hsa-miR-3689d,
hsa-miR-6720-5p, hsa-miR-19a-3p, hsa-miR-485-5p, hsa-miR-4728-5p, hsa-miR-6883-5p, hsa-miR-1285-3p, hsa-miR-30c-1-3p, hsa-miR-4747-5p, hsa-miR-4284, hsa-miR-518e-3p, hsa-miR-365b-3p, hsa-miR-3622a-3p, hsa-miR-4505, hsa-miR-6499-3p, hsa-miR-6089, hsa-miR-6771-5p, hsa-miR-3689b-3p, hsa-miR-623, hsa-miR-642b-3p, hsa-miR-4701-3p, hsa-miR-3163, hsa-miR-8061, hsa-miR-450a-1-3p, hsa-let-7c-5p, hsa-miR-6840-3p,
hsa-miR-3689a-3p, hsa-miR-371b-5p, hsa-miR-1226-3p, hsa-miR-3927-3p, hsa-miR-98-5p, hsa-miR-939-3p, hsa-miR-340-5p, hsa-miR-302d-5p, hsa-miR-5580-3p, hsa-miR-181b-5p, hsa-miR-5581-3p, hsa-miR-30b-3p, hsa-miR-5703, hsa-miR-6894-5p, hsa-miR-6777-3p, hsa-miR-193b-3p, hsa-miR-362-3p, hsa-miR-935, hsa-miR-329-3p, hsa-miR-887-5p, hsa-miR-6857-3p, hsa-miR-6776-5p, hsa-miR-3613-3p, hsa-miR-7706, hsa-miR-508-5p,
hsa-miR-5011-5p, hsa-miR-148a-5p, hsa-miR-6807-5p, hsa-miR-661, hsa-miR-6807-3p, hsa-miR-642a-3p, hsa-miR-4649-3p, hsa-miR-612, hsa-miR-4478, hsa-miR-7703, hsa-miR-4793-3p, hsa-miR-296-3p, hsa-miR-16-5p, hsa-miR-3122, hsa-miR-210-5p, hsa-miR-766-3p, hsa-miR-141-3p, hsa-miR-6785-5p, hsa-miR-4749-3p, hsa-miR-6851-5p, hsa-miR-454-5p, hsa-miR-484, hsa-miR-190a-3p, hsa-miR-6516-5p, hsa-miR-616-5p,
hsa-miR-515-5p, hsa-miR-10b-5p, hsa-miR-6831-5p, hsa-miR-6884-5p, hsa-miR-4668-5p, hsa-miR-3136-5p, hsa-miR-6788-5p, hsa-miR-186-5p, hsa-miR-455-3p, hsa-miR-4779, hsa-miR-4733-5p, hsa-miR-6893-5p, hsa-miR-7160-5p, hsa-miR-149-3p, hsa-miR-6885-3p, hsa-miR-3674, hsa-miR-548c-3p, hsa-miR-6883-3p, hsa-miR-373-5p, hsa-miR-200a-3p, hsa-miR-4513, hsa-miR-6769b-3p, hsa-miR-217-5p, hsa-miR-376a-5p, hsa-miR-4500,
hsa-miR-3913-5p, hsa-miR-6800-3p, hsa-miR-1-3p, hsa-miR-4699-5p, hsa-miR-5189-5p, hsa-miR-6855-3p, hsa-miR-7162-3p, hsa-miR-3529-3p, hsa-miR-7106-5p, hsa-miR-6849-3p, hsa-miR-9-5p, hsa-miR-3183, hsa-miR-148b-3p, hsa-miR-4439
